microRNA set: pseudophosphatase activity (GO:0001691)
Species: Mus musculus
Database: miEAA, GO Annotations indirect mature

microRNAs (3):
mmu-miR-692 mmu-miR-22-3p mmu-miR-3966
